phosphoglucomutase activity
Mus musculus, Gene Ontology annotations

Catalysis of the reaction: alpha-D-glucose 1-phosphate = alpha-D-glucose 6-phosphate.

Identifier: GO:0004614
Parent terms: is a intramolecular phosphotransferase activity
Aspect: molecular function
Evidence codes: IBA biological aspect of ancestor; IDA direct assay; IEA electronic annotation; IMP mutant phenotype; ISO sequence orthology; ISS sequence or structural similarity

Genes annotated directly (3):
- Pgm2 (phosphoglucomutase 2): enables, IDA PMID:1180875; IDA PMID:4646763; IDA (has output alpha-D-glucose 6-phosphate(2-)) PMID:4646763; IDA PMID:5392465; 7 more
- Pgm1 (phosphoglucomutase 1): enables, IMP PMID:31077402; IDA PMID:4646763; IDA (has output alpha-D-glucose 6-phosphate(2-)) PMID:4646763; IDA PMID:5392465; 7 more
- Pgm2l1 (phosphoglucomutase 2-like 1): enables, IEA

Shown not to apply (1):
- Pgm5 (phosphoglucomutase 5): enables, ISO; IBA
